Organism: Mus musculus
Source: PathWhiz, Enrichment Map gene sets
Note: members projected from human orthologs

Genes (15):
- Bhmt (betaine-homocysteine methyltransferase)
- Cbs (cystathionine beta-synthase)
- Chdh (choline dehydrogenase)
- Cth (cystathionine gamma lyase)
- Dnmt1 (DNA methyltransferase 1)
- Il4i1 (interleukin 4 induced 1)
- Mars1 (methionine-tRNA synthetase 1)
- Mat2a (methionine adenosyltransferase 2A)
- Mat2b (methionine adenosyltransferase 2 non-catalytic beta subunit methionine)
- Msrb2 (methionine sulfoxide reductase B2)
- Msrb3 (methionine sulfoxide reductase B3)
- Mtap (methylthioadenosine phosphorylase)
- Mthfr (methylenetetrahydrofolate reductase)
- Shmt1 (serine hydroxymethyltransferase 1 (soluble))
- Srm (spermidine synthase)

Pathway: S-Adenosylhomocysteine (SAH) Hydrolase Deficiency
Identifier: PW000102
